GO term: cerebellar Purkinje cell layer formation
Species: Macaca mulatta
Database: Gene Ontology annotations
Description: The process that gives rise to the cerebellar Purkinje cell layer. This process pertains to the initial formation of a structure from unspecified parts. The Purkinje cell layer lies just underneath the molecular layer of the cerebellar cortex. It contains the neuronal cell bodies of the Purkinje cells that are arranged side by side in a single layer. Candelabrum interneurons are vertically oriented between the Purkinje cells. Purkinje neurons are inhibitory and provide the output of the cerebellar cortex through axons that project into the white matter. Extensive dendritic trees from the Purkinje cells extend upward in a single plane into the molecular layer where they synapse with parallel fibers of granule cells.
Identifier: GO:0021694
Parent terms: is a anatomical structure formation involved in morphogenesis; part of cerebellar Purkinje cell layer morphogenesis; part of cerebellar cortex formation
Child terms with annotated genes: cerebellar Purkinje cell differentiation (2)
Aspect: biological process
Evidence codes: IEA electronic annotation

Genes annotated directly (1):
- WHRN (whirlin): involved in, IEA

Further genes annotated to more specific terms (2):
FAIM2, FOXP2
